Organism: Homo sapiens
Source: Harmonizome dataset HPO Gene-Disease Associations
Set type: phenotype
Association: gene-phenotype associations by mapping disease genes to disease phenotypes
Measurement: association by data aggregation

Genes (79):
- AAAS (aladin WD repeat nucleoporin)
- AIP (AHR interacting HSP90 co-chaperone)
- ALMS1 (ALMS1 centrosome and basal body associated protein)
- ANK1 (ankyrin 1)
- ANOS1 (anosmin 1)
- ARNT2 (aryl hydrocarbon receptor nuclear translocator 2)
- B3GLCT (beta 3-glucosyltransferase)
- BMP4 (bone morphogenetic protein 4)
- BTK (Bruton tyrosine kinase)
- CDKN1C (cyclin dependent kinase inhibitor 1C)
- CEP57 (centrosomal protein 57)
- CHD7 (chromodomain helicase DNA binding protein 7)
- CRH (corticotropin releasing hormone)
- DUSP6 (dual specificity phosphatase 6)
- EDA (ectodysplasin A)
- EDA2R (ectodysplasin A2 receptor)
- FEZF1 (FEZ family zinc finger 1)
- FGF17 (fibroblast growth factor 17)
- FGF8 (fibroblast growth factor 8)
- FGFR1 (fibroblast growth factor receptor 1)
- FLRT3 (fibronectin leucine rich transmembrane protein 3)
- GH1 (growth hormone 1)
- GHRHR (growth hormone releasing hormone receptor)
- GLI2 (GLI family zinc finger 2)
- GLI3 (GLI family zinc finger 3)
- GMPPA (GDP-mannose pyrophosphorylase A)
- H19 (H19 imprinted maternally expressed transcript)
- HBB (hemoglobin subunit beta)
- HESX1 (HESX homeobox 1)
- HS6ST1 (heparan sulfate 6-O-sulfotransferase 1)
- IL17RD (interleukin 17 receptor D)
- KISS1R (KISS1 receptor)
- LEPR (leptin receptor)
- LHX3 (LIM homeobox 3)
- LHX4 (LIM homeobox 4)
- MT-ATP8 (mitochondrially encoded ATP synthase 8)
- MT-CO1 (mitochondrially encoded cytochrome c oxidase I)
- MT-CO2 (mitochondrially encoded cytochrome c oxidase II)
- MT-CO3 (mitochondrially encoded cytochrome c oxidase III)
- MT-ND1 (mitochondrially encoded NADH dehydrogenase 1)
- MT-ND4 (mitochondrially encoded NADH dehydrogenase 4)
- MT-ND5 (mitochondrially encoded NADH dehydrogenase 5)
- MT-ND6 (mitochondrially encoded NADH dehydrogenase 6)
- MT-TF (mitochondrially encoded tRNA phenylalanine)
- MT-TH (mitochondrially encoded tRNA histidine)
- MT-TL1 (mitochondrially encoded tRNA leucine 1 (UUA/G))
- MT-TQ (mitochondrially encoded tRNA glutamine)
- MT-TS1 (mitochondrially encoded tRNA serine 1 (UCN))
- MT-TS2 (mitochondrially encoded tRNA serine 2 (AGU/C))
- MT-TW (mitochondrially encoded tRNA tryptophan)
- NDN (necdin, MAGE family member)
- NSMF (NMDA receptor synaptonuclear signaling and neuronal migration factor)
- OTX2 (orthodenticle homeobox 2)
- PITX2 (paired like homeodomain 2)
- POMC (proopiomelanocortin)
- POU1F1 (POU class 1 homeobox 1)
- PROK2 (prokineticin 2)
- PROKR2 (prokineticin receptor 2)
- PROP1 (PROP paired-like homeobox 1)
- PTCH1 (patched 1)
- RRM2B (ribonucleotide reductase regulatory TP53 inducible subunit M2B)
- SEMA3A (semaphorin 3A)
- SEMA3E (semaphorin 3E)
- SHH (sonic hedgehog signaling molecule)
- SIX6 (SIX homeobox 6)
- SLC29A3 (solute carrier family 29 member 3)
- SNRPN (small nuclear ribonucleoprotein polypeptide N)
- SOX10 (SRY-box transcription factor 10)
- SOX2 (SRY-box transcription factor 2)
- SOX3 (SRY-box transcription factor 3)
- SPRY4 (sprouty RTK signaling antagonist 4)
- STAT5B (signal transducer and activator of transcription 5B)
- TACR3 (tachykinin receptor 3)
- TBX19 (T-box transcription factor 19)
- TMCO1 (transmembrane and coiled-coil domains 1)
- TP63 (tumor protein p63)
- VPS13B (vacuolar protein sorting 13 homolog B)
- WASHC5 (WASH complex subunit 5)
- WDR11 (WD repeat domain 11)

Set: hypopituitarism
Diminution or cessation of secretion of one or more hormones from the anterior pituitary gland (including LH; FOLLICLE STIMULATING HORMONE; SOMATOTROPIN; and CORTICOTROPIN). This may result from surgical or radiation ablation, non-secretory PITUITARY NEOPLASMS, metastatic tumors, infarction, PITUITARY APOPLEXY, infiltrative or granulomatous processes, and other conditions.. A condition of diminution or cessation of secretion of one or more hormones from the anterior pituitary gland. This may result from surgical or radiation ablation, non-secretory pituitary neoplasms, metastatic tumors, infarction, pituitary apoplexy, infiltrative or granulomatous processes, and other conditions. (Experimental Factor Ontology, EFO_0001380)
Link: http://compbio.charite.de/hpoweb/showterm?id=HP:0040075
